# ESX1 (ESX homeobox 1)

Organism: Homo sapiens
Source: ChEA3 tissue library, pancreas
Content: genes co-expressed with the factor in samples of this tissue

Co-expressed genes (300):
SUPT5H FOXO1B PRR35 AKT2 HMX3 RP1-302G2.5 RP11-126O22.1 DDX43 MED29 HOXC10 H3P4 KCNQ5 HMX2 TIMM50 KHSRPP1 TBX1 SAMD4B PLEKHG2 PAF1 FBXO17 RP11-126O22.2 TMEM278 VAX1 PITX3 RP11-561N12.5
HTR1B RP11-126O22.11 HOXC13 PRAME RP11-145E5.5 HOXC12 RP11-126O22.9 RP11-126O22.10 BARX1 RP11-126O22.7 CEND1 RP11-126O22.8 LRFN1 PSMC4 KIF25 ZNHIT6 RBM24 RP11-126O22.3 AVPR2 CA8 HOXC11 SLC10A4 CTB-14A14.2 EPB41L2 ARHGAP29
DLX2 POLR1E B4GALNT1 ZNF780B PAX2 TRIM6 SLC35F2 FBL RP11-146E13.5 RPSAP65 HAPLN3 TPX2 RGS20 CARD18 GNA12 CRYAA OOEP DDIAS CIMAP1D CCP110 MFGE8 GBX2 MELK HHIPL2 CBL
MYBL1 CTPS1 ATP8B3 EID2 CRIM1 GNG13 CHD5 ELOVL2 CENPI RP11-71B7.1 GPIHBP1 ZNF878 RP11-126O22.6 MICB RP11-55J15.2 CCT6A RUMY2 GRK1 OR1F1 CYB5R2 OSTM1 NIPA1 NEU4 FBXO27 MAP3K10
PABIR2 PERP NXN RP11-381E24.4 GRHPR FAM43B CABYR ZBTB5 DLL3 ANLN RPS16 CDC7 SLC29A1 LLNLR-304A6.2 LRRC8C OR2AG2 SATB2 EIF4G2 ARHGAP11A AC013461.1 RPS6P8 CCNP ABCC1 NETO2 FKBP1A
DLX3 RP11-243J16.8 FSCN1 NUP98 RFLNB BFAR TMEM26 DPY19L2P5 CIP2A MCOLN2 HOXC6 KRR1 RP1-85D24.1 C1QTNF12 KIF4A KIF23 RACGAP1 DYRK1B CGAS RP11-126O22.5 KPNB1 CEP55 RP11-66N11.6 ERCC6L SPAG5
INHBB AKAP12 NFKBIB EIF3K TCAM1P RET SPMIP11 SGO2 TEX15 DPY19L2P1 CEP85 RUMY4 POM121L2 IPO7 BNIP3P11 CD109 SPDL1 HERC4 CSH2 CBX3 NACC2 CEP20 U2AF2 ECT2 NF2
TNNT1 SBK3 HOXB7 RP11-501C14.7 CYP26C1 POFUT1 C12orf56 EIF3EP1 BUB1 TP53TG3B UBE2S NRG2 NEMP1 ZIC2 NSUN2 TYMS RP11-494O16.3 ACP7 NRIP3 EFHD1 GALNT7 ATF5 ITPRIPL1 RBFA CLTA
RRM2 PRRT4 PTPN14 RP11-125H8.1 ASCC1 BUB1B ALYREF ARHGAP19 CCDC63 AC091180.1 LA16C-349E11.1 PDGFB ARL6IP1 MYPN KLHL4 BIRC5 GSC2 CRIPTOP7 OR1F2P MERTK ETV5 SLC4A7 CHORDC1 MTFR1 PPP1R14A
UBASH3B CDCA5 ANKRD63 RP11-834C11.12 KLHL5 RRS1 FBXO10 RP11-126O22.4 FZD9 MRPS12 EIF5A2 RNF216 STAC RRN3 LA16C-60H5.7 DEPDC1 HLTF CYP4F22 RP11-686D22.3 CTD-2006C1.10 BASP1 SLFNL1 SNX18P7 SPMAP2 TXNDC2
BNIP3P39 RP11-250H24.2 RPL29P23 RP11-564D11.3 KNL1 PGAM1 ZWILCH TM9SF4 RUMY1 RP11-561N12.6 IFNL2 WDR76 YBX2 RP11-38J22.2 AFAP1 ZIC5 DRAP1 EIF4G1 KCTD1 UTP20 RP13-685P2.7 CTD-2561J22.3 ZNF239 ASXL1 ACOT12
WBP1L RP11-496I2.5 QTRT2 PRC1 ZNF546 SMIM45 VIM ALKBH8 GAS2L3 NAP1L4 HS3ST6 RP11-94P11.3 CHEK1 MREG UTP18 HSF2BP TOPBP1 TRIM59 PRIM2 AC069282.6 CCDC137 ZNF215 PXN TBC1D8 FIGNL1
